Organism: Schizosaccharomyces pombe
Source: PomBase single-locus phenotype annotations

Genes whose perturbation gives this phenotype (1):
- pku80 (Ku domain protein Pku80): pku80delta (deletion, gel electrophoresis) PMID:12930956

Phenotype: increased DNA recombination at telomere during nitrogen starvation
A cellular process phenotype in which the occurrence of DNA recombination is increased in telomeric regions when the cell is subject to nitrogen starvation.
Identifier: FYPO:0005407
Synonyms: increased DNA recombination at telomere during nitrogen depletion; increased DNA recombination at telomere during nitrogen deprivation; increased recombination at telomere during nitrogen starvation
Parent terms: is a abnormal DNA recombination
